# TG(18:2(9Z,12Z)/22:6(4Z,7Z,10Z,13Z,16Z,19Z)/18:3(9Z,12Z,15Z))

Organism: Homo sapiens
Source: Harmonizome dataset HMDB Metabolites of Enzymes
Set type: metabolite
Association: protein-metabolite associations by manual literature curation
Measurement: association by literature curation

Genes (34):
- APOA1 (apolipoprotein A1)
- APOA4 (apolipoprotein A4)
- APOA5 (apolipoprotein A5)
- APOB (apolipoprotein B)
- APOC3 (apolipoprotein C3)
- APOE (apolipoprotein E)
- CD36 (CD36 molecule (CD36 blood group))
- CEL (carboxyl ester lipase)
- CES1 (carboxylesterase 1)
- CETP (cholesteryl ester transfer protein)
- CPT1A (carnitine palmitoyltransferase 1A)
- CPT1B (carnitine palmitoyltransferase 1B)
- CPT2 (carnitine palmitoyltransferase 2)
- DGAT1 (diacylglycerol O-acyltransferase 1)
- DGAT2 (diacylglycerol O-acyltransferase 2)
- LIPA (lipase A, lysosomal acid type)
- LIPC (lipase C, hepatic type)
- LIPE (lipase E, hormone sensitive type)
- LIPF (lipase F, gastric type)
- LIPG (lipase G, endothelial type)
- LPL (lipoprotein lipase)
- MGLL (monoglyceride lipase)
- MOGAT1 (monoacylglycerol O-acyltransferase 1)
- MOGAT2 (monoacylglycerol O-acyltransferase 2)
- MOGAT3 (monoacylglycerol O-acyltransferase 3)
- MTTP (microsomal triglyceride transfer protein)
- P4HB (prolyl 4-hydroxylase subunit beta)
- PLB1 (phospholipase B1)
- PNLIP (pancreatic lipase)
- PNLIPRP1 (pancreatic lipase related protein 1)
- PNLIPRP2 (pancreatic lipase related protein 2 (gene/pseudogene))
- PNPLA3 (patatin like domain 3, 1-acylglycerol-3-phosphate O-acyltransferase)
- PNPLA4 (patatin like domain 4, phospholipase and triacylglycerol lipase)
- SLC27A1 (solute carrier family 27 member 1)

Link: http://www.hmdb.ca/metabolites/HMDB52824
